alpha-1,2-mannosyltransferase activity
Bos taurus, Gene Ontology annotations

Catalysis of the transfer of a mannose residue to an oligosaccharide, forming an alpha-(1->2) linkage.

Identifier: GO:0000026
Parent terms: is a mannosyltransferase activity
Child terms with annotated genes: GDP-Man:Man(3)GlcNAc(2)-PP-Dol alpha-1,2-mannosyltransferase activity (1); dol-P-Man:Man(8)GlcNAc(2)-PP-Dol alpha-1,2-mannosyltransferase activity (1); dol-P-Man:Man(6)GlcNAc(2)-PP-Dol alpha-1,2-mannosyltransferase activity (1); dol-P-Man:Man(2)GlcN-acyl-PI alpha-1,2-mannosyltransferase activity (1)
Aspect: molecular function
Evidence codes: IBA biological aspect of ancestor

Genes annotated directly (2):
- PIGB (phosphatidylinositol glycan anchor biosynthesis class B): enables, IBA
- PIGZ (phosphatidylinositol glycan anchor biosynthesis class Z): enables, IBA

Further genes annotated to more specific terms (2):
ALG11, ALG9
